Transcription factor: DZIP1 (DAZ interacting zinc finger protein 1)
Species: Homo sapiens
Database: ChEA3 tissue library, osteoblast
Content: genes co-expressed with the factor in samples of this tissue

Co-expressed genes (300):
GIGYF2 TSC1 WDR19 TMEM140 TGFBR3 TNS3 SPATA18 STAT2 DRAM1 CBFA2T2 CDC14B RAB29 MTHFR SVIL WASHC2A PARD3B MEGF8 DPP4 EVC WASHC2C TMTC1 RUNX1T1 NINL SCPEP1 GRAMD4
ATXN7L1 LAMA4 CLK4 SLC27A1 MITF C1QTNF7 TRIM56 MAN1A1 AVIL AP000347.2 DNHD1 KANK1 MARCHF8 DNASE1 TMEM80 AFF1 SLC48A1 ADCY4 EEPD1 HFE GNAI1 CHD6 TRANK1 HERC2P3 HECTD4
IQCE MAP3K12 LRP1 FAM20A LYNX1 IFT140 TMEM119 DMKN CUL9 GBP2 TBC1D8 VIT GPNMB SPART TMT1A MANBA RCBTB1 RP11-958N24.1 CLCN6 STAT5A CROCCP3 CALCOCO1 NBPF9 NFATC4 POM121L9P
RP11-106M3.2 C1RL CSF1 OBSL1 TMEM129 PIK3R1 PLEKHM1 RPL32P3 TRIM38 CYP39A1 CHAD HEXB SLC38A6 TCF4 C1S ACSS3 ACACB EDA2R RP11-288H12.3 RNF213 KLHL3 PLA2G6 CH17-472G23.4 KANK2 TBCK
APOD PBXIP1 TGFBR2 CTSK PNPLA7 USP53 RHOBTB3 STEAP2 DNMT3A FNDC3A CROCC NISCH KLF15 GATAD1 SLC2A10 RSRP1 DAPK2 NBPF11 GNPTG LPIN3 NBPF3 STAT3 CYP27A1 KLHL36 CBX7
PLIN4 PLEKHM1P1 OSBPL1A ALPK1 GIGYF1 SMPDL3A FAS FTH1P21 MRNIP TNFRSF14 POM121L7P AKR1B1P1 ASAP3 ARID1B NATD1 SPIDR TNRC18 REV3L SELENBP1 FLCN MAST3 HACD4 CD302 EZH1 SYNGAP1
CERT1 GOLGB1 PTCH1 FOXO3 SZT2 SPATA13 ANTXR1 SPEF2 RBM43 SCN1A ITSN1 KANSL1 YPEL4 SLC7A7 FAXDC2 RGMA CEMIP CCDC40 TUT7 STAG3 SUSD2 TNFAIP2 BMP4 CYP7B1 PPARA
ORAI3 IGF2R MIB2 CCNL1 IL16 RUFY3 ARHGEF25 CROCCP2 SLC9A9 TNS2 PKD1L2 IFT172 SRPX STAG3L3 TMEM130 BCO2 BEST1 MTMR9LP HHAT CAPN3 NYNRIN CICP14 GCC2 CDHR3 GNS
PACS2 RENBP ZNF514 GALNT11 STK36 MST1 GAA MBL1P PRCP TMEM184C SLC40A1 MAVS NABP1 GDPD5 CREG1 SLC35E2B RRAGB AKAP13 ARNT AC008132.13 CSPG4P12 TP53BP1 WHAMMP3 SNX18 CARMIL1
IRS2 RALBP1 SERPINE2 RIPK3 PODNL1 P2RX7 ABCD4 ENGASE EFEMP1 ARHGEF5 RABL2A MKRN1 DOCK11 SNX27 ABCA9 FAM193B CCDC57 STOM MYCBP2 LRRC37A2 DLG5 C1R KIAA1614 SBSN BBS5
NPC1 GSTM2 NIPAL2 FRAS1 TMEM63A TUBGCP6 HOXA10 SULT1C2 BTN3A1 ZNF608 PHYKPL SLC43A2 SELENOP ZSWIM8 FBXO32 SYPL2 MAMDC4 IGSF10 MAOB NBPF19 TPCN1 ELF1 PLEKHM2 ZNF37BP SHOX
DENND2B B3GNT9 PLXNB2 CIPC VPS39 BDH2 FTH1P10 TTC7A DPT MLYCD ITGB8 ISCU BCL6 MXRA8 C4A STARD5 IL10RB ZNF316 TMEM192 PTK2B ZNF587 EPHX2 KRIT1 N4BP2L1 UBAP1L
